protein phosphatase type 2A complex
Homo sapiens, miEAA, miRPathDB GO Cellular component mature

microRNAs (1):
hsa-miR-548ao-3p
